Gene set: attachment of mitotic spindle microtubules to kinetochore (GO:0051315)
Species: Caenorhabditis elegans
Database: WormEnrichr library Coexpression Predicted GO Biological Process 2018
Set type: genes predicted for the term from their co-expression with genes already linked to it

Genes (88):
kle-2, snfc-5, pig-1, swsn-2.2, ctr-9, flh-1, efl-1, sex-1, mrg-1, npp-5, capg-2, rba-1, pbrm-1, rae-1, tba-1, ari-1.2, lin-65, hcp-6, skp-1, top-1, lin-53, sas-6, gtf-2F2, act-2, toe-2,
lin-54, acin-1, wdr-5.1, rsp-6, hel-1, cdl-1, apc-11, hsr-9, hcf-1, mis-12, isw-1, rad-51, cyk-4, ung-1, ani-1, ctf-4, pola-1, F13B12.1, mdf-2, pap-1, rpa-1, bub-3, rpa-2, set-1, rnr-2,
mcm-7, syf-3, brc-1, ndc-80, T24H7.2, lmn-1, nrde-3, crn-1, rnr-1, mcm-10, nasp-2, swan-1, sut-6, hlh-2, sdc-1, dsh-2, icp-1, rnh-2, mog-1, plk-1, cdk-1, pcn-1, spt-16, npp-2, rfc-3,
tim-1, zen-4, fzy-1, tdp-1, cyb-1, wapl-1, dscc-1, kbp-2, pri-1, lin-35, ergo-1, flh-3, mcm-4
